GO term: retinol binding
Species: Rattus norvegicus
Database: Gene Ontology annotations
Description: Binding to retinol, vitamin A1, 2,6,6-trimethyl-1-(9'-hydroxy-3',7'-dimethylnona-1',3',5',7'-tetraenyl)cyclohex-1-ene, one of the three components that makes up vitamin A. Retinol is an intermediate in the vision cycle and it also plays a role in growth and differentiation.
Identifier: GO:0019841
Synonyms: vitamin A1 alcohol binding; vitamin A1 binding
Parent terms: is a retinoid binding; is a vitamin binding; is a alcohol binding
Child terms with annotated genes: all-trans-retinol binding (2)
Aspect: molecular function
Evidence codes: IBA biological aspect of ancestor; IDA direct assay; IEA electronic annotation; ISO sequence orthology; TAS traceable author statement

Genes annotated directly (7):
- Adh4 (alcohol dehydrogenase 4 (class II), pi polypeptide): enables, ISO
- Adh7 (alcohol dehydrogenase 7 (class IV), mu or sigma polypeptide): enables, IDA PMID:10829036; ISO
- Lrat (lecithin retinol acyltransferase): enables, IDA PMID:2253789; IDA PMID:8460936; IDA PMID:9244401
- Rbp1 (retinol binding protein 1): enables, IDA PMID:12850148; IDA PMID:16755609; IDA PMID:19965581
- Rbp2 (retinol binding protein 2): enables, IDA PMID:12850148; IDA PMID:19965581; TAS PMID:3029082
- Rbp3 (retinol binding protein 3): enables, IDA PMID:8282025; IBA
- Rbp4 (retinol binding protein 4): enables, IDA PMID:4708098; IDA PMID:9260907; IBA; IEA; 1 more

Further genes annotated to more specific terms (1):
- Cyp2w1 (cytochrome P450, family 2, subfamily w, polypeptide 1)
